Organism: Gallus gallus
Source: Gene Ontology annotations
Aspect: molecular function
Evidence codes: IEA electronic annotation

Genes annotated directly (1):
- DHDH (dihydrodiol dehydrogenase): enables, IEA

GO term: glucose 1-dehydrogenase (NADP+) activity
Catalysis of the reaction: D-glucose + NADP+ = D-glucono-1,5-lactone + NADPH.
Identifier: GO:0047935
Parent terms: is a glucose 1-dehydrogenase [NAD(P)+] activity
